Organism: Homo sapiens
Source: miEAA, NPInter mature

microRNAs (29):
hsa-miR-6081 hsa-miR-3613-3p hsa-miR-1285-5p hsa-miR-3622b-3p hsa-miR-449c-5p hsa-miR-3683 hsa-miR-106a-3p hsa-miR-6504-3p hsa-miR-4719 hsa-miR-4783-3p hsa-miR-6722-3p hsa-miR-138-2-3p hsa-miR-635 hsa-miR-1253 hsa-miR-6127 hsa-miR-579-3p hsa-miR-6133 hsa-miR-2682-3p hsa-miR-4728-3p hsa-miR-506-3p hsa-miR-143-3p hsa-miR-1292-3p hsa-miR-625-3p hsa-miR-4750-5p hsa-miR-3064-3p
hsa-miR-4734 hsa-miR-5001-3p hsa-miR-2861 hsa-miR-6089

microRNA set: RP11-160E2.6
